Organism: Homo sapiens
Source: Harmonizome dataset Klijn et al., Nat. Biotechnol., 2015 Cell Line Gene Expression Profiles
Set type: cell line
Association: gene-cell line associations by differential expression of gene across cell lines
Measurement: gene expression by RNA-seq

High expression (1406):
GSDMA, FBXO15, NSMCE3, UVSSA, SERPINI1, FAHD2B, LRRIQ3, RGS14, CKLF, SCLY, MGST2, AK8, SKP1, CHRNA10, INTS5, UBE2F-SCLY, TSNARE1, LOC100506674, CDKN1C, ASPSCR1, ASPRV1, IL17RD, OSBPL5, USP20, SLCO3A1,
HLCS, UCK2, MIR3658, DIS3L2, CYP3A7, CKLF-CMTM1, CNOT6, HSDL1, TBX10, VDAC1, SEMA4C, LRRC75A, SPACA9, COLEC11, PLCH2, BAIAP3, TSNAX-DISC1, TRAPPC12, SLC1A5, SMYD2, CCDC82, EIPR1, CRYZ, ABCD1, SUSD6,
KLHL25, EFNA2, MIR3661, DISC1, CLCN4, TCF7, SMYD3, LCMT2, KDM7A-DT, ADD3-AS1, SLC31A2, RASGRF1, PPP2CA, WFS1, CACHD1, LOC646903, NR4A2, GOLIM4, KIAA0040, AMOT, ADAMTS7, PLB1, ARAP3, BCOR, ATP1A1-AS1,
FAM167A, RAB42, EEPD1, UBE2T, FAM229A, SCML1, ATP6V0E2, RANBP9, TMEM80, RELL2, GGA1, ST20-AS1, MIR4750, DLX4, GLS2, PCCA, ETV3L, CRIPAK, PTPDC1, KDM7A, VGLL4, BRD7, GRK6, LAT, GPR155,
COX17, ST20, OSBP2, RAP1GDS1, MTURN, LOC401068, OBSCN, RGS12, PTPRE, ITGA1, ZBTB18, FPGT-TNNI3K, ZDHHC13, DYRK1B, GNAI1, LINC01134, KIF14, FANCL, ATL1, GRIP2, GGACT, MSRB2, MICALL2, TMC6, MXRA7,
LOC113230, IAH1, BRME1, KIF21B, AGAP3, SH3BP1, IQCH, PYROXD2, TMEM74B, TET2, ZFP62, LMO4, KIF26B, C4B, IL23A, C4B_2, C4A, MSX1, TOGARAM2, IVNS1ABP, MIR4695, ZDHHC14, FPGT, RBM33, ZDHHC23,
HSPA12A, CCDC92, COX20, TSPAN5, RAB6A, DNAH10, BUB3, PCSK6, UBE2F, MAGI1, TNFRSF10A, CD46, MICOS10, MSI2, MPG, DHFR, FSD1L, NOTUM, OAF, KCTD9, TMCO1, COXFA4, LMBR1, PAQR4, TTC13,
NKD1, KCTD17, C9orf40, ATP1A1, BCL2A1, MGRN1, MINDY4, DENND1A, PARD6A, DNAH12, CSGALNACT1, TASOR, PARP12, GINS2, HCN2, HSBP1, SLC52A2, WDR37, TAOK2, ALDH4A1, MFSD2A, MUM1, MYLK2, HIPK2, XKR9,
CNPY4, PSEN2, CHRNB2, RUNDC3A, EBP, TTLL9, TMEM107, AP2S1, PNCK, LRRC27, TSPOAP1-AS1, ADAM19, CPNE2, PLXNA2, GNA12, RUSC1, ANKRD39, TYW3, ETV3, CHRNA5, ARL14EP, TIMM17A, SRP9, SYP, TLNRD1,
PDE2A, SKOR1, SNORC, TREX2, TOMM40L, IL17RB, BICDL1, ATP6V0B, SLC4A8, GRIP1, TRAF5, DCST1, TMPRSS6, POLE4, PPP1R26, USP35, SATB2, SFMBT1, IFI27L1, CREG1, DNASE1, HCST, LMF1, INMT-MINDY4, DYNLT2B,
SBSPON, TRIM46, NENF, NPHP4, CD9, TCEAL1, TMEM185B, AATF, GJC2, AP4M1, SLIT1, MGST3, ACP1, STX6, FUCA2, TACR2, UBL3, ZC3H11A, KITLG, MLLT6, HSD17B1, CDKL5, DNAH14, IGSF8, ADO,
HMGA1P8, IDI1, MTRNR2L2, DCTN6, CDC42SE1, TNFRSF1B, TLDC2, CNIH2, TLE3, YOD1, GSAP, ANGPTL6, WNT4, RTBDN, BIN1, ACTR5, ABLIM2, LOC730098, HDAC4, TBC1D2B, RGS11, KLHL35, ST14, PNPLA7, NUF2,
SLC25A44, QTGAL, SYT11, PFKFB2, CAMK2N2, AFAP1L2, PPP1R3F, CCNE2, PNLDC1, MVB12B, CHTOP, MYADML2, LINC00674, C2orf81, DNAJC9, IDI2-AS1, SLC27A5, RIMKLA, DNM1P35, NT5C1B, ASCC1, SLC7A1, H6PD, IL17D, FAM20B,
PBX4, BMAL1, ARF5, LINC03040, BOLA1, TGFBR3L, GPR153, TCAP, WDFY2, ZNF672, SGPL1, ADIPOR1, ZNF511, COX7A2, HAGH, RGL3, SLC25A40, WDR88, TOR1A, PPP1R35, NR1I3, ANAPC16, ZBTB47, TNFRSF18, ATG7,
ATP2C2, NEK2, GABPB2, SUPT4H1, SUGCT, SKP1P2, CACYBP, LOC100147773, EEF1AKMT1, MTRNR2L8, LOC652276, LOC100505666, XPNPEP1, UBE2S, ANKRD23, ASB13, RORA, POGK, ATXN7L3, KLHL27, PCDH12, ZSWIM5, NATD1, CNKSR3, RADX,
ATP6V0E2-AS1, GGH, TCEAL8, WASH2P, MAD1L1, C12orf57, BTBD1, ANKH, CORO1B, YES1, FXR2, BGLAP, NDUFB3, CST3, PELO, MIP, SPTBN5, PDCD10, SMARCA2, STT3B, ZNF664, TBX1, ZNF232, SCYL3, ARHGAP39,
SNTB1, RPA2, PEMT, TP53BP2, BSG, VGF, BCL2L11, PRDX2, PPP1R27, FA2H, SPOCK2, NOTCH1, MAP4K4, HNRNPU, SLC41A2, SEMA6B, TUBB1, SLX4, KBTBD4, CBARP, S100A11, MANEAL, SPRY4, SIM2, TESK1,
ARSG, LTK, METTL9, MACROH2A1, PFN2, HAT1, CASZ1, SPIDR, H1-0, MIR2110, MYH7B, C8G, LRFN4, ABHD6, FLVCR1, ABCA17P, OTUD6B-AS1, TSTD1, BAHCC1, C20orf144, SPATA2L, CMTM1, CAMTA1, CARNS1, MSH2,
GAD1, TMEM14A, RNF43, PCBD2, DLX1, CEP131, CGREF1, ANKRD36, STK32C, PPARD, TAS1R3, FCHSD1, ABCC5, SH3TC1, LOC100049716, MYO15A, PFN4, LOH12CR2, CYP4V2, TEX264, OXR1, VPS54, AKT3, PTP4A3, KCNMB4,
ICMT-DT, TDRKH, STARD3, CCDC50, HMGCR, HIGD1A, ITPKA, LINC00847, SLC12A2, HCN3, ATP5ME, MRPS21, CERK, LTAP1, AXIN2, PANK4, DEDD, CTNNB1, CALM1, DGKQ, PHLDA2, ADD3, C1orf74, NOXA1, MAML2,
CYP1A1, CCNI2, UBE2Q1, PDGFA, FCGBP, NOTCH4, IL17RE, SLC25A4, GFPT2, CEBPD, TRIM62, RPP25, HIVEP2, LAMTOR2, INTS10, PTTG1, ODC1, ENO1-AS1, SEPT5-GP1BB, PER3, CHN1, PKN1, FOXD2, HOMER1, CDK17,
MT-TV, SCOC, IFT25, BCAP31, TFRC, BCL7C, PPP1R36, SVIP, BCORL1, ZEB1-AS1, PHF13, CBX3, CENPV, MRPS30, DLX2, CAPN7, SH3YL1, MRPL34, FAM169A, NBEAL2, KREMEN2, DNAJC10, ZBTB7B, AQP1, GNG4,
CHDH, SNX25, CCNT2, CTBP2, ARL6, SLC71A1, MAPK8IP2, ZNRF3, ZNF620, PSD4, GNPAT, CDKN2D, JAKMIP3, SEPTIN5, SV2A, CD47, ANTKMT, MPC2, CCNT2-AS1, RIMS3, NDUFA1, RPS19BP1, WDR26, SLC30A3, SORBS1,
CSPG5, PLA2G6, CDK1, ATP6V1B2, RNF32-DT, BBLN, MAGIX, GUSB, CCDC106, GJD3, ATP5F1E, APPL1, ARHGAP4, PJVK, RBM34, PRR5-ARHGAP8, SNRNP25, ACAP3, RABIF, TBXAS1, CTSZ, ORC4, IPO9, TADA3, CTSH,
MIR4667, TSPAN9, ZC3HAV1L, LOC100287808, FAR2, CASP3, LRRC45, KREMEN1, SLC4A1, BTG1, ITM2C, FBXL15, TMEM134, CHRNA3, PPIP5K1, HCP5, CBX7, WAC, SELENOK, NCOA4, TBC1D10C, LOC100508782, ASPM, TMA7, PRKCZ,
MAN1A1, ESPN, NPB, SARAF, GRK3, TNRC6C, ARPP19, KLHDC9, ENSA, SMC1B, NAV2, DGKZ, ZNF589, SPATA25, SPEN-AS1, LOC100507670, MAD2L2, CYB5A, KCTD13, RNF166, CCSAP, ELMOD2, LIN9, C1GALT1C1, ARL8A,
ZNF445, TXNDC17, ADCK2, EFNB2, MT-TF, MAFG, GRIN1, ARL6IP6, NAPB, HES6, CDK5RAP2, C1orf116, RAB36, SNX14, NET1, ATG10, POR, DNMT3A, PLPP2, TMEM169, CSRNP2, FSAF1, SLMO2-ATP5E, HLA-F, MBD5,
ATP6V0C, PARD3B, VWA5B2, TFR2, E4F1, TMEM177, ST20-MTHFS, C11orf58, RNF146, CCDC146, USP37, LINC00467, SESN3, LOC100652972, ELK4, ABHD2, ASAH2B, ARVCF, TRIM11, SPPL2A, LINC01003, RAB15, SLC34A3, HSD17B11, GPR3,
VARS2, SLC25A25, APC2, NTAN1, SLC30A1, TBC1D24, MADD, ZFPM1, FBXL6, GFI1, NUP42, MIR762, EGR1, COMTD1, KIAA1549, ZBTB7A, CEP85, BLZF1, PMVK, ACSL4, COPS9, RTN2, RBAKDN, DCLRE1A, PRPF18,
DYNC2I2, SLC15A4, SCG2, GFOD1, PTK7, IRS2, TRAPPC13, CCDC24, PTK2, SORL1, TMEM151A, FBXW4, CCDC7, PLA2G4B, EGR2, CISD2, AIG1, CNOT9, REX1BD, WASHC1, C1orf216, TTC39A, TEX19, MED31, CHRM4,
CAMSAP2, TM7SF2, SLC37A4, PRR7-AS1, YPEL3, DHX15, ICA1L, AKAP11, MUC6, HDDC2, MDH1, WRAP73, EXTL2, RUNX2, PCNA-AS1, ATP5MK, CSGALNACT2, RFWD3, MRPS14, GCGR, ZNRF2, ZDHHC21, F12, SNORA14B, UBTF,
DNALI1, FLJ22184, ZNF710, FBXO31, AMT, CACNB1, C1orf56, TRIOBP, RPL23AP53, DPM3, BROX, JTB, BAZ2B, TNXB, EPHA4, PAGR1, MZT2A, LINC00910, SBK1, LYSMD1, RPS10P7, UQCC6, MIEN1, NKD2, CSNK1G2,
EXOC6, TRPM2, TAF5L, PEPD, SAXO4, PRR7, ARHGEF4, ARID3A, INO80E, C2orf72, FOXRED2, TLE5, RNR2, SHC1, GPATCH2, SOX13, KCNE2, CDIPTOSP, VAMP2, CXXC5, ORMDL3, H19, ATP6V0A1, PRRC2C, KIFBP,
ANKRD13D, KBTBD2, ASB14, NOXO1, NAALADL1, C19orf38, NAXE, CENPF, C5, TMEM60, LYSMD2, ACSF3, APOC1, ARHGEF11, MAFG-AS1, ALDH5A1, CYFIP1, TTYH3, RPH3AL, PSMA4, AGGF1, MGAT1, FGD1, TADA1, ISOC1,
SPTBN4, CCDC186, CEP97, MFAP2, TRIM72, TMC8, STARD4, WDR47, ULK3, MED7, KLHL42, ARFGAP1, MEGF11, QSOX1, CTNNBIP1, FEM1C, REEP2, TEX30, SLC36A4, FBXL16, GRB10, FAAP20, MANEA, PGAP6, DBI,
LPAR2, MC1R, GUK1, PRKAR1A, LMAN2, CHMP7, ARAP2, LINC00539, MDH1B, KCTD1, JMJD7-PLA2G4B, C1orf35, PFKP, LRRC56, H3P6, TMEM121B, PRKCD, PANK1, SUZ12, BCAN, TP73, SCP2, CEP57, PBK, BAHD1,
MAPK9, ABCA2, LOC100507412, MZT2B, ADAP1, RAB6B, HINT1, SRCIN1, CSK, STARD13, RDH14, SIGIRR, CREB3L4, GPRIN1, FGD5, MTHFS, PPP3CB, CMC1, PSTPIP1, BSN, MYO5A, LRP2BP, LIMS2, KCNH3, MYO7A,
DDX59, TMEM150C, MREG, GNPDA2, PDE6D, ACYP1, NR2C2AP, MAP4K2, MTND2P28, ZNF800, ARID4B, FGGY, MIR3911, BRSK2, PREB, KIAA0753, DISP2, KLHL9, ABHD16A, P4HTM, MIR611, PPM1N, LRRC49, MSRA, TNFRSF10A-DT,
NUP50-DT, CEP170, KCTD3, RAB26, LOC692247, PAXIP1-DT, ACP7, LOC100288162, STXBP1, ADCY3, PLEKHG5, PCBP4, TAP1, MTRNR2L1, TMEM258, AJM1, DDX3X, GDF15, KLHL15, PDPK1, KRCC1, DLL4, PARK7, CASS4, AOPEP,
PTK6, PRKACA, CDC34, TUBB3, LOC100506606, CROCCP3, TOR3A, LOC643770, SDE2, SCAMP5, SFT2D2, TM2D1, CCNE1, CCDC121, GNRH1, SEL1L3, LINC00324, CDHR2, RIC8B, SRRM3, RUNDC3B, TBC1D17, DUSP12, SPATA6L, PYCR2,
LAT2, ADSS2, OIP5-AS1, ACE, PHF2, ZBTB14, SLC9B1, SIMC1, LRPAP1, ACYP2, POLR2K, PHETA2, DECR1, CILK1, QRICH1, RAB4A, NDRG1, LDHAL6A, LOC389247, MANSC1, COL9A3, KLF11, SLC9A3, SRSF7, EDC4,
UNC119B, CBFB, LMNTD2, CARD19, SPRTN, LOC284023, KDM5C, FAM89A, MEI1, NEBL, ZNF503, ANO7, RNF25, RN7SL1, LOC283887, NGFR, ACMSD, SLC9A3-OT1, CHN2, PSD, NUCB2, SCCPDH, LOC100506922, MBLAC1, SMIM22,
SETX, N4BP3, EIF4G3, UBL4A, ANKEF1, PSTK, RNF32, MSL1, HNRNPF, STXBP5L, H3-3A, ZNF669, PCNA, NID2, POLRMT, CGAS, RGS9BP, C2orf15, CBX8, UQCRQ, CISD3, KIAA0232, DESI2, ANKRD37, APOO,
SNRPE, TMEM198, LAMTOR4, KRTCAP2, GNRH2, COX5A, PPP1CA, CLK1, CPLX1, RRP15, CHCHD1, IFNGR2, ETV2, CCDC87, FAM111B, SEMA4F, VDAC3, MLLT11, NUDT8, ZBTB33, LOC100129148, CD72, NT5C1B-RDH14, LOC100291105, RNF130,
CRACR2B, PGP, CBY3, FGD5-AS1, DHPS, LSM8, MAST1, LOC400099, COX6C, MYO1D, ARHGEF39, LOC81691, PLIN4, ETV4, TNNT1, PLXNB3, MCM6, ARV1, SNORD118, PTMS, FDPS, FIGNL1, ALDH1A3, MMADHC, ST7-OT3,
COQ10A, CENPE, KLHL29, HAGHL, RBM38, CLIP2, NIT1, LOC100505870, AP1S1, ARGLU1, ELP6, TENT5C, ERMP1, NUP58, ATP5MC3, SLC27A3, EBF4, ADCY5, FBXO28, DNAJB14, ACTN4, FAT1, FAM86DP, MZT1, ASPHD1,
RPLP0P2, LUC7L2, MORF4L1, GNG13, ZNF862, CLK2, MESP1, KLB, PYCARD-AS1, LMTK1, ECD, RETREG1, GPR137B, STK17A, INCA1, PNKD, THAP1, CARMIL2, CCDC192, APLP1, ROM1, PTER, SP4, KCNH2, LHB,
ZSWIM8, ODAD3, CARMIL3, NSD1, MAML3, PXMP2, PANX1, NFATC1, RAB28, CYTH2, GNRHR, PFKFB4, SPRY2, OLMALINC, GOLGA7B, GFOD2, RTL10, TMX4, NUDT22, LINC00999, PGAP2, GSE1, MST1P2, HOOK1, TMEM209,
TEX9, PROCA1, MLLT10, KIFC2, PYCARD, ATP5IF1, ZNF443, PRIMPOL, ZNF846, CHADL, AMZ2, GBA2, LOC100287290, MCUR1, PHTF2, INIP, NIPSNAP3A, MTMR6, APP, NT5C, DUSP2, USF1, EPC2, ARPIN, TNFSF12,
PIGQ, HMGN3-AS1, FNIP1, ZNF704, CTBP1-DT, TIPE1, NFATC3, PTPMT1, PXK, DRC4, DDX24, DENND1B, THOC3, MKI67, PKLR, GGPS1, ARPC5L, CRLF1, ADARB1, IMMP1L, PIMREG, SERGEF, FAM171B, VRK2, DUT,
PFDN2, COP1, TCIRG1, ZNF687, MTRF1L, GON4L, CARS1, SPNS2, KNTC1, MTMR9LP, BMP8A, RTKN, EID2B, TRIM54, URAHP, COG2, TUBB2B, CYBA, SH2D4A, LOC100130705, CDC26, PSENEN, LOC645405, LYRM1, CERS6,
IARS2, CALM2, HS6ST1, CELF3, IFT22, TMEM250, PRKCA, CSTF2T, C6orf136, C1orf198, RO60, N4BP2L1, FH, LINC01144, NRP1, MT-CO2, CTHRC1, C2CD2L, PRDM12, CPT1C, NCR3LG1, TMEM45B, LOC399491, MTCL2, TIGD3,
ZCWPW1, STRN4, ST7, MORN3, RNF44, ZSWIM8-AS1, SYNE4, HAUS2, AP1S2, NEIL1, RAB3IP, AK7, FAAH, PMS2P1, CHD1L, IFI27L2, LRRC73, RCOR3, ZBTB37, ENO3, AP3M1, KBTBD7, NUCKS1, CCDC125, SLC7A5,
ZMYM2, WNK2, NAB2, SDHAF4, DR1, ZBTB6, CHD4, LARGE2, LOC389831, UBL5, SYT7, NEB, DHRS13, OPRL1, CDK5R1, PHF14, SLC12A2-DT, PTPN3, MALT1, GRIN2C, ELK1, HSPE1-MOB4, STAG3L3, FAM161B, RFX5,
TRPT1, TSLIG1, LOC100506354, LPGAT1, WNT3, GDI1, STMN1, WDR54, CALHM2, RUSC1-AS1, TMUB1, CASP2, IL6R, KGD4, TIMP1, ICA1, MIR1182, NDUFS5, AGAP1, CGNL1, TRIB2, DDX5, SLC2A6, RAD51D, TCF20,
MAPK8IP1, SNED1, ING1, CCDC78, LRP8, PAQR6, CFAP119, FAM8A1, GTF2IRD1, ANKRD36BP1, PIGC, SDC3, UAP1L1, NRARP, MCRIP2, COX7B, PRSS12, GMIP, CCDC74A, NT5M, HESX1, MAPK11, UFC1, LDHC, KLF12,
TSNAX, TFAP2C, ST7-AS2, MIR4793, RHNO1, DNAJC6

Low expression (215):
GDE1, ANKDD1A, DGKD, CTH, CCNI, TSC22D4, HIBCH, EEF1AKMT3, RIOK3, RCBTB2, ENTR1, PALS1, AHSA1, TRAF3IP2, URB1, RNF13, GEMIN4, ZNF45, MRAP, TUBE1, DIP2B, REXO2, PDSS2, BAZ1A, TRIM16L,
CSNK2A2, FAM135A, NUP93, GYS1, ZXDA, QRSL1, ANKRD42, ZNF586, CHAD, ERCC6L, VPS35, VIPAS39, BRWD3, SHISA5, ABCC1, ATP11C, IPO4, LAP3, CLIC4, CCNK, YARS1, FOXO1, LOC284009, DRC2, DDX10,
ITSN1, EVI5, TMEM131, WARS1, BLTP3B, VAC14, SIX5, WDR3, RB1, LOC100129034, MGA, WDR46, MITF, AHCYL2, MDN1, VPS53, ZNF680, USP45, TIGD7, MAP2K4, ACER3, CRYBG3, HSCB, RNF31, GMPR2,
SIDT2, EFNA4, MED16, REC8, AAAS, TMEM41A, ANKRD40, ZNF419, INPPL1, SNORD63, SAMD13, FOXO3, ZNF480, HK2, NAGPA, ZBED3, HDAC5, ZNF773, ZPR1, POLR2C, LMAN2L, LOC100132352, NOP9, RGMB-AS1, TTYH2,
NDST1, TRIM16, MARCHF5, BMPR1A, SMPDL3A, LRRC59, TFIP11, XRCC1, GINS3, KIZ, TMX2, DCAF4, RNF139, MON2, FZD7, FCF1, FBXW8, MANBAL, CCDC71L, PCTP, POFUT1, ZNF675, SLC35D4, LRIG3, KCNAB1,
EEF1D, HROB, SLC12A9, PSMC4, LONP2, TFDP2, RASSF4, NUFIP1, USP27X, PRPF6, TMEM65, ZNF430, GCDH, TRAF3, CLP1, PGM2L1, NOL6, MARS1, BATF2, ELMO2, USP28, BLOC1S3, BLCAP, RRP12, YPEL2,
ATXN7L1, BLOC1S5-TXNDC5, CCDC86, RHOQ, TXNDC5, WDR36, RPF2, SIK3, TBCC, FNTB, B4GALT1, PPP1R21, ADISSP, KHNYN, ZNF431, RPTOR, RNASEL, TYW2, CCDC124, ACSF2, VAC14-AS1, ATF7, CHMP1B, ZNF137P, OGFRL1,
LOC100507577, ARHGAP10, BMP6, ZNF530, SYPL1, ZBTB24, KATNB1, CD164, TGIF2, TMEM167B, NOC2L, MED20, TMTC2, RIOX2, TSLIG3A, ARL6IP5, NDUFAF2, CIDEB, MLXIP, FAM234B, SPAG17, TRANK1, CLCN5, OGFOD1, SAMD11,
NOTCH2, DNAJA2, TOP1, ASCC2, QDPR, ZNF14, SESN2, CATSPERZ, ANAPC5, PHKB, CCDC47, MIR4721, ATG16L1, LOC642236, MEF2B

Gene set: DU4475
disease: ductal carcinoma (Cell Line Ontology, CLO_0002842)
